response to epidermal growth factor
Sus scrofa, Gene Ontology annotations

Any process that results in a change in state or activity of a cell or an organism (in terms of movement, secretion, enzyme production, gene expression, etc.) as a result of an epidermal growth factor stimulus.

Identifier: GO:0070849
Synonyms: response to EGF stimulus; response to epidermal growth factor stimulus
Parent terms: is a response to growth factor
Child terms with annotated genes: cellular response to epidermal growth factor stimulus (21)
Aspect: biological process
Evidence codes: IEA electronic annotation

Genes annotated directly (1):
- MAPK3 (mitogen-activated protein kinase 3): involved in, IEA

Further genes annotated to more specific terms (21):
- BAG4 (BAG cochaperone 4)
- DUSP22 (dual specificity phosphatase 22)
- DUSP3 (dual specificity phosphatase 3)
- EEF1A1 (eukaryotic translation elongation factor 1 alpha 1)
- ERBB2 (erb-b2 receptor tyrosine kinase 2)
- FOXC1 (forkhead box C1)
- GAREM1 (GRB2 associated regulator of MAPK1 subtype 1)
- IQGAP1 (IQ motif containing GTPase activating protein 1)
- KNSTRN (kinetochore localized astrin (SPAG5) binding protein)
- MARS1 (methionyl-tRNA synthetase 1)
- MED1 (mediator complex subunit 1)
- PDE8A (phosphodiesterase 8A)
- PLCG1 (phospholipase C gamma 1)
- PTPN11 (protein tyrosine phosphatase non-receptor type 11)
- PTPN12 (protein tyrosine phosphatase non-receptor type 12)
- SNAI2 (snail family transcriptional repressor 2)
- SOX9 (SRY-box transcription factor 9)
- STAT5B (signal transducer and activator of transcription 5B)
- SYAP1 (synapse associated protein 1)
- VIL1 (villin 1)
- ZPR1 (ZPR1 zinc finger)
